Phenotype: abnormal dorsal fin morphology
Species: Xenopus tropicalis
Database: Xenbase phenotype annotations
Description: Any unspecified morphological anomaly of the dorsal fin, such as, for example, abnormal shape or colour.
Identifier: XPO:0102322
Synonyms: abnormal morphology of dorsal fin

Genes whose perturbation gives this phenotype (2):
- tbxt.2 (T-box transcription factor T gene 2): morpholino injection PMID:17112317
- ahnak (AHNAK nucleoprotein): morpholino injection PMID:17112317
